Organism: Homo sapiens
Source: KEA3, PIPs library
Content: binding partners predicted by PIPs

Interacting proteins (30):
- CLEC14A (C-type lectin domain containing 14A)
- CRKL (CRK like proto-oncogene, adaptor protein)
- EFEMP1 (EGF-like fibulin extracellular matrix protein 1)
- EFNA1 (ephrin A1)
- EFNA2 (ephrin A2)
- EFNA3 (ephrin A3)
- EFNA4 (ephrin A4)
- EFNA5 (ephrin A5)
- EFNB1 (ephrin B1)
- EFNB2 (ephrin B2)
- EFNB3 (ephrin B3)
- EPHA1 (EPH receptor A1)
- EPHA2 (EPH receptor A2)
- EPHA4 (EPH receptor A4)
- EPHA5 (EPH receptor A5)
- EPHA8 (EPH receptor A8)
- EPHB1 (EPH receptor B1)
- EPHB2 (EPH receptor B2)
- EPHB3 (EPH receptor B3)
- EPHB4 (EPH receptor B4)
- F10 (coagulation factor X)
- F2 (coagulation factor II, thrombin)
- GRAP (GRB2 related adaptor protein)
- HCLS1 (hematopoietic cell-specific Lyn substrate 1)
- HP (haptoglobin)
- ITIH3 (inter-alpha-trypsin inhibitor heavy chain 3)
- MEP1B (meprin A subunit beta)
- PROC (protein C, inactivator of coagulation factors Va and VIIIa)
- WAS (WASP actin nucleation promoting factor)
- WIF1 (Wnt inhibitory factor 1)

Kinase: EPHA7 (EPH receptor A7)
